Organism: Homo sapiens
Source: miEAA, NPInter precursor

microRNAs (1):
hsa-mir-30c-1

microRNA set: ZNF668
